PD242337
Homo sapiens, Probes & Drugs

Targets (4):
- ADORA1 (adenosine A1 receptor): cellular pActivity 7.51
- ADORA2A (adenosine A2a receptor): cellular pActivity 6.67
- ADORA2B (adenosine A2b receptor): cellular pActivity 5.52
- ADORA3 (adenosine A3 receptor): cellular pActivity 5.24
